Gene set: PMC5693957-41467 2017 1571 MOESM7 ESM.xlsx-Supp Table 5-Supplementary Data 5 Up And Down-Regulated Genes In IL-10 TH17 Clones Compared To IL-10 TH17 Clones
Species: Homo sapiens
Database: Enrichr library Rummagene signatures
Study: PMC5693957
Set type: gene sets mined from supplementary tables of open-access papers
Resource: https://rummagene.com/

Labelled up (59):
- ABTB3 (ankyrin repeat and BTB domain containing 3)
- AHI1 (Abelson helper integration site 1)
- ANTXR2 (ANTXR cell adhesion molecule 2)
- ANXA6 (annexin A6)
- BAX (BCL2 associated X, apoptosis regulator)
- CA2 (carbonic anhydrase 2)
- CBLB (Cbl proto-oncogene B)
- CCDC86 (coiled-coil domain containing 86)
- CCL20 (C-C motif chemokine ligand 20)
- CCL5 (C-C motif chemokine ligand 5)
- CD160 (CD160 molecule)
- CDC37 (cell division cycle 37, HSP90 cochaperone)
- CTPS1 (CTP synthase 1)
- CXCR3 (C-X-C motif chemokine receptor 3)
- DPP4 (dipeptidyl peptidase 4)
- DSE (dermatan sulfate epimerase)
- DUSP5 (dual specificity phosphatase 5)
- EVI5 (ecotropic viral integration site 5)
- FASLG (Fas ligand)
- FUS (FUS DNA/RNA binding protein)
- GPR87 (G protein-coupled receptor 87)
- HIF1A (hypoxia inducible factor 1 subunit alpha)
- HPRT1 (hypoxanthine phosphoribosyltransferase 1)
- HSPH1 (heat shock protein family H (Hsp110) member 1)
- IER3 (immediate early response 3)
- IFNGR2 (interferon gamma receptor 2)
- IKZF3 (IKAROS family zinc finger 3)
- IL12RB1 (interleukin 12 receptor subunit beta 1)
- IL12RB2 (interleukin 12 receptor subunit beta 2)
- IL17F (interleukin 17F)
- IL23R (interleukin 23 receptor)
- IL2RB (interleukin 2 receptor subunit beta)
- IL4I1 (interleukin 4 induced 1)
- IRF1 (interferon regulatory factor 1)
- ITGA4 (integrin subunit alpha 4)
- LTA (lymphotoxin alpha)
- LYAR (Ly1 antibody reactive)
- MAK16 (MAK16 homolog)
- MALT1 (MALT1 paracaspase)
- NFAT5 (nuclear factor of activated T cells 5)
- NME1 (NME/NM23 nucleoside diphosphate kinase 1)
- NOLC1 (nucleolar and coiled-body phosphoprotein 1)
- NOP16 (NOP16 nucleolar protein)
- PIGT (phosphatidylinositol glycan anchor biosynthesis class T)
- PIK3IP1 (phosphoinositide-3-kinase interacting protein 1)
- RANBP1 (RAN binding protein 1)
- REL (REL proto-oncogene, NF-kB subunit)
- RNF125 (ring finger protein 125)
- SLC16A1 (solute carrier family 16 member 1)
- SLC44A1 (solute carrier family 44 member 1)
- SLC5A3 (solute carrier family 5 member 3)
- SMAD2 (SMAD family member 2)
- TBX21 (T-box transcription factor 21)
- TGFBR2 (transforming growth factor beta receptor 2)
- TLR4 (toll like receptor 4)
- TNFSF14 (TNF superfamily member 14)
- UBXN8 (UBX domain protein 8)
- UCHL3 (ubiquitin C-terminal hydrolase L3)
- WDR4 (WDR4 tRNA N7-guanosine methyltransferase non-catalytic subunit)
